GO term: rRNA (guanine-N7)-methylation
Species: Candida albicans SC5314
Database: Gene Ontology annotations
Description: The addition of a methyl group to the N7 atom in the base portion of a guanine nucleotide residue in an rRNA molecule.
Identifier: GO:0070476
Parent terms: is a RNA (guanine-N7)-methylation; is a rRNA base methylation
Aspect: biological process
Evidence codes: IBA biological aspect of ancestor

Genes annotated directly (1):
- BUD23 (18S rRNA (guanine1575-N7)-methyltransferase): involved in, IBA
